Organism: Mus musculus
Source: miEAA, miRTarBase mature

microRNAs (3):
- mmu-miR-7a-5p
- mmu-miR-692
- mmu-miR-377-3p

microRNA set: Myrip
